Organism: Aspergillus nidulans FGSC A4
Source: Gene Ontology annotations
Aspect: molecular function
Evidence codes: IBA biological aspect of ancestor; IEA electronic annotation

Genes annotated directly (1):
- ANIA_04399 (E2 SUMO-conjugating protein UBC9): enables, IBA; IEA

GO term: SUMO conjugating enzyme activity
Isoenergetic transfer of SUMO from one protein to another via the reaction X-SUMO + Y = Y-SUMO + X, where both the X-SUMO and Y-SUMO linkages are thioester bonds between the C-terminal amino acid of SUMO and a sulfhydryl side group of a cysteine residue.
Identifier: GO:0061656
Parent terms: is a SUMO transferase activity; is a ubiquitin-like protein conjugating enzyme activity
